Organism: Pseudomonas aeruginosa PAO1
Source: Gene Ontology annotations
Aspect: biological process
Evidence codes: IEA electronic annotation

Genes annotated directly (1):
- fdx: involved in, IEA

GO term: P450-containing electron transport chain
A electron transport chain in which one or more electron carriers operate to transfer electrons from donors to a cytochrome P450 protein or domain. Electron carriers operating in this chain include FAD-containing flavoproteins or domains, FMN domains, ferredoxins and cytochrome b5. The reduced cytochrome P450 functions as the terminal oxidase and participates in a wide range of biochemical pathways.
Identifier: GO:0140647
Parent terms: is a electron transport chain
